Organism: Mus musculus
Source: Gene Ontology annotations
Aspect: biological process
Evidence codes: IBA biological aspect of ancestor; IEA electronic annotation; ISO sequence orthology; NAS non-traceable author statement

Genes annotated directly (5):
- Adm (adrenomedullin): acts upstream of or within, ISO | involved in, IBA; IEA; ISO
- Calcrl (calcitonin receptor-like): involved in, NAS PMID:21649645; IEA; ISO
- Ramp2 (receptor (calcitonin) activity modifying protein 2): acts upstream of or within, ISO | involved in, ISO
- Adm2 (adrenomedullin 2): acts upstream of or within, ISO | involved in, IBA; IEA; ISO
- Ramp3 (receptor (calcitonin) activity modifying protein 3): acts upstream of or within, ISO | involved in, IEA; ISO

Complexes and other annotated entities (2):
- Adrenomedullin receptor AM1 complex: involved in, NAS PMID:21649645
- Adrenomedullin receptor AM2 complex: involved in, NAS PMID:21649645

GO term: adrenomedullin receptor signaling pathway
The series of molecular signals initiated by an extracellular adrenomedullin combining with a dimeric adrenomedullin receptor on the surface of the target cell.
Identifier: GO:1990410
Synonyms: AM receptor signaling pathway
Parent terms: is a calcitonin family receptor signaling pathway
